ABprpp
Caenorhabditis elegans, WormBase anatomy annotations

embryonic cell

Identifier: WBbt:0006347
Parent terms: is a embryonic cell

Genes expressed here (20):
- plp-1 (Transcriptional activator plp-1): WBPaper00032400
- sun-1 (Sun domain-containing protein 1): WBPaper00006526
- unc-40 (Netrin receptor unc-40): WBPaper00002571
- scc-1 (Sister chromatid cohesion protein 1): WBPaper00005937
- ref-1 (Regulator of fusion ref-1): WBPaper00027000
- ten-1 (EGF-like domain-containing protein;Teneurin-1;Tox-GHH domain-containing protein): WBPaper00025239
- elt-6 (Transcription factor elt-6): WBPaper00004833
- ceh-43 (Homeobox domain-containing protein;Homeobox protein ceh-43): WBPaper00004947
- glp-1 (glp-1/Notch intracellular domain): WBPaper00001941
- sdz-4 (F-box domain-containing protein): WBPaper00024645
- sdz-36 (SKN-1 Dependent Zygotic transcript): WBPaper00024645
- cnd-1 (Neurogenic differentiation factor 1): WBPaper00004409; WBPaper00031983
- nhr-2 (Nuclear hormone receptor family member nhr-2): WBPaper00002779
- inx-3 (Innexin-3): WBPaper00005835
- sdz-33 (F-box associated domain-containing protein sdz-33): WBPaper00024645
- ceh-13 (Homeobox protein ceh-13): WBPaper00002941; WBPaper00003508; WBPaper00005094
- mes-3 (Polycomb protein mes-3): WBPaper00005019
- mrg-1 (Mortality factor related protein 1): WBPaper00028985
- egl-18 (Putative transcription factor egl-18): WBPaper00004833
- hcp-3 (Histone H3-like centromeric protein hcp-3): uncertain, WBPaper00005281
